Organism: Macaca mulatta
Source: Gene Ontology annotations
Aspect: molecular function
Evidence codes: IEA electronic annotation

Genes annotated directly (1):
- IFNAR1: enables, IEA

Further genes annotated to more specific terms (3):
IFNAR2, IFNGR1, IFNGR2

GO term: interferon receptor activity
Combining with an interferon and transmitting the signal from one side of the membrane to the other to initiate a change in cell activity.
Identifier: GO:0004904
Synonyms: IFN receptor activity
Parent terms: is a cytokine receptor activity
Child terms with annotated genes: type I interferon receptor activity (2); type II interferon receptor activity (2)
